# cerebrooculofacioskeletal syndrome 4

Organism: Homo sapiens
Source: GenCC gene-disease validity submissions

Genes (1):
- ERCC1 (ERCC excision repair 1, endonuclease non-catalytic subunit): limited (autosomal recessive, Ambry Genetics); strong (autosomal recessive, Genomics England PanelApp); strong (autosomal recessive, Labcorp Genetics (formerly Invitae)) PMID:17273966 PMID:23623389; definitive (autosomal recessive, G2P) PMID:17273966 PMID:23623389; 1 more

Identifier: MONDO:0012554
